GO term: MutLbeta complex
Species: Mus musculus
Database: Gene Ontology annotations
Description: A heterodimer involved in the recognition of base-base and small insertion/deletion mismatches. In human the complex consists of two subunits, MLH1 and PMS1.
Identifier: GO:0032390
Synonyms: MLH1/PMS1 complex
Parent terms: is a mismatch repair complex; is a nuclear protein-containing complex
Aspect: cellular component
Evidence codes: IEA electronic annotation; ISO sequence orthology

Genes annotated directly (2):
- Mlh1 (mutL homolog 1): part of, IEA; ISO
- Pms1 (PMS1 homolog 1, mismatch repair system component): part of, IEA; ISO
